Oryza sativa Japonica Group: curated Gene Ontology annotations (part 9 of 13)
Source: UniProt-GOA
Evidence codes: EXP inferred from experiment; IC inferred by curator; IDA direct assay; IEP expression pattern; IGC genomic context; IGI genetic interaction; IMP mutant phenotype; IPI physical interaction; ISO sequence orthology; ISS sequence or structural similarity; NAS non-traceable author statement; RCA reviewed computational analysis; TAS traceable author statement

plastid (cellular component, GO:0009536)
- ycf4 (Photosystem I assembly protein Ycf4): located in, IC PMID:12520024
- cemA (Potassium/proton antiporter CemA): located in, IC PMID:12520024; located in, ISS PMID:2770692
- rpoC2 (DNA-directed RNA polymerase subunit beta''): located in, IC PMID:12520024
- psbB (Photosystem II CP47 reaction center protein): located in, IC PMID:12520024
- SK2: located in, IDA PMID:15891897
- SIG5 (Plastid sigma factor SIG5): located in, IDA PMID:17148693
- psbT (Photosystem II reaction center protein T): located in, IC PMID:12520024
- rpl14 (Large ribosomal subunit protein uL14c): located in, IC PMID:12520024
- psbH (Photosystem II reaction center protein H): located in, IC PMID:12520024
- rps11 (Small ribosomal subunit protein uS11c): located in, IC PMID:12520024
- ycf70 (Uncharacterized protein ycf70): located in, IC PMID:12520024; located in, ISS PMID:2770692
- rpl36 (Large ribosomal subunit protein bL36c): located in, IC PMID:12520024
- atpF (ATP synthase subunit b, chloroplastic): located in, IC PMID:12520024
- ycf73-A (Uncharacterized protein ycf73): located in, IC PMID:12520024; located in, ISS PMID:2770692
- petD (Cytochrome b6-f complex subunit 4): located in, IC PMID:12520024
- rpl32 (Large ribosomal subunit protein bL32c): located in, IC PMID:12520024
- ndhE (NAD(P)H-quinone oxidoreductase subunit 4L, chloroplastic): located in, IC PMID:12520024
- psaJ (Photosystem I reaction center subunit IX): located in, IC PMID:12520024; located in, ISS PMID:2770692
- rpl2-A (Large ribosomal subunit protein uL2cz/uL2cy): located in, IC PMID:12520024
- rps19-A (Small ribosomal subunit protein uS19c): located in, IC PMID:12520024; located in, ISS PMID:2770692
- ndhI (NAD(P)H-quinone oxidoreductase subunit I, chloroplastic): located in, IC PMID:12520024
- ndhD (NAD(P)H-quinone oxidoreductase chain 4, chloroplastic): located in, IC PMID:12520024
- ycf72-1 (Uncharacterized protein ycf72): located in, IC PMID:12520024; located in, ISS PMID:2770692
- ndhC (NAD(P)H-quinone oxidoreductase subunit 3, chloroplastic): located in, IC PMID:12520024
- ndhF (NAD(P)H-quinone oxidoreductase subunit 5, chloroplastic): located in, IC PMID:12520024
- SIG6 (RNA polymerase sigma factor): located in, RCA PMID:17148693
- ndhJ (NAD(P)H-quinone oxidoreductase subunit J, chloroplastic): located in, IC PMID:12520024
- infA (Translation initiation factor IF-1, chloroplastic): located in, IC PMID:12520024
- ccsA (Cytochrome c biogenesis protein CcsA): located in, IC PMID:12520024
- accD (Putative acetyl-coenzyme A carboxylase carboxyl transferase subunit beta-like protein): located in, IC PMID:12520024
- petA (Cytochrome f): located in, IC PMID:12520024
- psaB (Photosystem I P700 chlorophyll a apoprotein A2): located in, IC PMID:12520024
- rpl33 (Large ribosomal subunit protein bL33c): located in, IC PMID:12520024
- psbC (Photosystem II CP43 reaction center protein): located in, IC PMID:12520024
- atpB (ATP synthase subunit beta, chloroplastic): located in, IC PMID:12520024; located in, ISS PMID:2770692
- petL (Cytochrome b6-f complex subunit 6): located in, IC PMID:12520024; located in, ISS PMID:2770692
- rps7-A (Small ribosomal subunit protein uS7cz/uS7cy): located in, IC PMID:12520024
- rpoA (DNA-directed RNA polymerase subunit alpha): located in, IC PMID:12520024
- matK (Maturase K): located in, IC PMID:12520024
- clpP (ATP-dependent Clp protease proteolytic subunit): located in, IC PMID:12520024
- psaI (Photosystem I reaction center subunit VIII): located in, IC PMID:12520024; located in, ISS PMID:2770692
- rbcL (Ribulose bisphosphate carboxylase large chain): located in, IC PMID:12520024
- Q1G1M7 (ATP synthase subunit alpha, mitochondrial): located in, IC PMID:12520024
- rps14 (Small ribosomal subunit protein uS14c): located in, IC PMID:12520024
- ycf3 (Photosystem I assembly protein Ycf3): located in, IC PMID:12520024; located in, ISS PMID:2770692
- petN (Cytochrome b6-f complex subunit 8): located in, IC PMID:12520024
- psbM (Photosystem II reaction center protein M): located in, IC PMID:12520024
- rpl22 (Large ribosomal subunit protein uL22c): located in, IC PMID:12520024
- psbI (Photosystem II reaction center protein I): located in, IC PMID:12520024
- psbD (Photosystem II D2 protein): located in, IC PMID:12520024
- rpoB: located in, IC PMID:12520024
- psbE (Cytochrome b559 subunit alpha): located in, IC PMID:12520024
- rps12-A (Small ribosomal subunit protein uS12cz/uS12cy): located in, IC PMID:12520024; located in, ISS PMID:2770692
- psbF (Cytochrome b559 subunit beta): located in, IC PMID:12520024
- atpH (ATP synthase subunit c, chloroplastic): located in, IC PMID:12520024
- petB (Cytochrome b6): located in, IC PMID:12520024; located in, ISS PMID:2770692
- ndhG (NAD(P)H-quinone oxidoreductase subunit 6, chloroplastic): located in, IC PMID:12520024
- atpA (ATP synthase subunit alpha, chloroplastic): located in, IC PMID:12520024
- NYC1: located in, IDA PMID:17416733
- rps8 (Small ribosomal subunit protein uS8c): located in, IC PMID:12520024
- ndhH (NAD(P)H-quinone oxidoreductase subunit H, chloroplastic): located in, IC PMID:12520024
- SK1: located in, IDA PMID:15891897
- rps15-A (Small ribosomal subunit protein uS15c): located in, IC PMID:12520024
- psaC (Photosystem I iron-sulfur center): located in, IC PMID:12520024
- rpl16 (Large ribosomal subunit protein uL16c): located in, IC PMID:12520024
- psbJ (Photosystem II reaction center protein J): located in, IC PMID:12520024; located in, ISS PMID:2770692
- ycf68-1 (Uncharacterized protein ycf68): located in, IC PMID:12520024; located in, ISS PMID:2770692
- rps16 (Small ribosomal subunit protein bS16c): located in, IC PMID:12520024; located in, ISS PMID:2770692
- petG (Cytochrome b6-f complex subunit 5): located in, IC PMID:12520024
- rpl23-A (Large ribosomal subunit protein uL23cz/uL23cy): located in, IC PMID:12520024
- ycf76-A (Uncharacterized protein ycf76): located in, IC PMID:12520024; located in, ISS PMID:2770692
- ndhA (NAD(P)H-quinone oxidoreductase subunit 1, chloroplastic): located in, IC PMID:12520024; located in, ISS PMID:2770692
- ndhK (NAD(P)H-quinone oxidoreductase subunit K, chloroplastic): located in, IC PMID:12520024
- SK3: located in, IDA PMID:15891897
- psaA (Photosystem I P700 chlorophyll a apoprotein A1): located in, IC PMID:12520024
- rps2: located in, IC PMID:12520024
- LOC_Os01g48960: located in, IDA PMID:9952435
- rps4: located in, IC PMID:12520024
- psbN (Protein PsbN): located in, IC PMID:12520024
- rpoC1 (DNA-directed RNA polymerase subunit beta'): located in, IC PMID:12520024
- atpI (ATP synthase subunit a, chloroplastic): located in, IC PMID:12520024
- psbK (Photosystem II reaction center protein K): located in, IC PMID:12520024
- atpE (ATP synthase epsilon chain, chloroplastic): located in, IC PMID:12520024
- rps18 (Small ribosomal subunit protein bS18c): located in, IC PMID:12520024
- psbA (Photosystem II protein D1): located in, IC PMID:12520024
- rpl20 (Large ribosomal subunit protein bL20c): located in, IC PMID:12520024; located in, ISS PMID:2770692
- rps3: located in, IC PMID:12520024
- psbL (Photosystem II reaction center protein L): located in, IC PMID:12520024
- SPS2: part of, IDA PMID:20421194
- psbZ (Photosystem II reaction center protein Z): located in, IC PMID:12520024; located in, ISS PMID:2770692

plastid membrane (cellular component, GO:0042170)
- NYC1: located in, RCA PMID:17416733

plastoglobule (cellular component, GO:0010287)
- PSY1: located in, IDA PMID:23023170
- PSY3: located in, IDA PMID:23023170
- PSY2: located in, IDA PMID:23023170

pollen aperture (cellular component, GO:0062074)
- INP1: located in, IDA PMID:32284546
- LECRKS7: located in, IDA PMID:32284546

potassium ion-transporting ATPase complex (cellular component, GO:0031004)
- TPKA: part of, IDA PMID:21224427

proteasome core complex, alpha-subunit complex (cellular component, GO:0019773)
- PAD1 (Proteasome subunit alpha type-7-B): part of, ISS
- LOC_Os08g43540 (Proteasome subunit alpha type-7-A): part of, ISS
- LOC_Os06g07140 (Proteasome subunit alpha type-4-2): part of, ISS
- PAE1 (Proteasome subunit alpha type-5): part of, ISS
- PAF1 (Proteasome subunit alpha type-1): part of, ISS
- PAA1: part of, ISS; part of, TAS PMID:12137958
- PAG1 (Proteasome subunit alpha type-3): part of, ISS
- PAB1 (Proteasome subunit alpha type-2): part of, ISS

proteasome core complex, beta-subunit complex (cellular component, GO:0019774)
- PBF1 (Proteasome subunit beta type-1): part of, ISS
- PBC1 (Proteasome subunit beta type-3): part of, ISS
- PBD1 (Proteasome subunit beta type-2): part of, ISS

proteasome regulatory particle, base subcomplex (cellular component, GO:0008540)
- RPN10 (26S proteasome non-ATPase regulatory subunit 4 homolog): part of, IDA PMID:11874462

protein kinase complex (cellular component, GO:1902911)
- GSK1: part of, IDA PMID:22570626

protein storage vacuole (cellular component, GO:0000326)
- GPA3: located in, IDA PMID:24488962
- REPA (Cysteine endopeptidase RepA): located in, ISS
- GLUD1 (Glutelin type-D 1): located in, EXP PMID:18980953
- REP1: located in, IDA PMID:23938390
- VPE1: located in, IDA PMID:19154227

protein storage vacuole membrane (cellular component, GO:0032586)
- RAB5A: located in, IDA PMID:21825104

respiratory chain complex II (succinate dehydrogenase) (cellular component, GO:0045273)
- SDH1: part of, IDA PMID:19924544
- SDH8A: part of, IDA PMID:19924544
- SDH3-2 (Succinate dehydrogenase subunit 3-2, mitochondrial): part of, IDA PMID:19924544
- SDH5 (Succinate dehydrogenase subunit 5, mitochondrial): part of, IDA PMID:19924544
- SDH6 (Succinate dehydrogenase subunit 6, mitochondrial): part of, IDA PMID:19924544
- SDH3-1 (Succinate dehydrogenase subunit 3-1, mitochondrial): part of, IDA PMID:19924544
- SDH7 (Succinate dehydrogenase subunit 7, mitochondrial): part of, IDA PMID:19924544
- SDH2-2: part of, IDA PMID:19924544
- SDH8B: part of, IDA PMID:19924544
- SDH2-1: part of, IDA PMID:19924544
- SDH4 (Succinate dehydrogenase subunit 4, mitochondrial): part of, IDA PMID:19924544

senescence-associated vacuole (cellular component, GO:0010282)
- SAG39: located in, ISS

suberin network (cellular component, GO:0048225)
- RCN1: located in, IMP PMID:25041515

thylakoid lumen (cellular component, GO:0031977)
- PSA2: located in, ISS

trans-Golgi network (cellular component, GO:0005802)
- VPS9A: located in, IDA PMID:24488962
- GPA3: located in, IDA PMID:24488962

transcription regulator complex (cellular component, GO:0005667)
- AP2-5: part of, IDA PMID:22408071

transmembrane transporter complex (cellular component, GO:1902495)
- STAR1: part of, IDA PMID:19244140
- STAR2: part of, IDA PMID:19244140

transverse filament (cellular component, GO:0000802)
- ZEP1: located in, IDA PMID:20154151

vacuolar membrane (cellular component, GO:0005774)
- LOC_Os08g05720 (Vacuolar iron transporter homolog 3): located in, ISS
- ABCB25: located in, EXP PMID:22035218
- VIT2: located in, IDA PMID:22731699
- ATG8A (Autophagy-related protein 8A): located in, ISS
- HMA4 (Copper-transporting ATPase HMA4): located in, EXP PMID:27387148
- NHX1: located in, IDA PMID:14988485
- ATG8B (Autophagy-related protein 8B): located in, ISS
- ATG8D (Autophagy-related protein 8D): located in, ISS
- ATG8E (Putative autophagy-related protein 8E): located in, ISS
- HMA3 (Cadmium/zinc-transporting ATPase HMA3): located in, EXP PMID:20823253; located in, EXP PMID:20840506
- LOC_Os04g59020 (Vacuolar iron transporter homolog 5): located in, ISS
- PSD2: located in, ISS
- ATG8C (Autophagy-related protein 8C): located in, ISS
- VIT1: located in, IDA PMID:22731699
- LOC_Os11g06310 (Vacuolar iron transporter homolog 4): located in, ISS

vacuole (cellular component, GO:0005773)
- ERDJ3A: located in, IDA PMID:24153418
- SAG39: located in, ISS

vesicle membrane (cellular component, GO:0012506)
- STAR1: located in, IDA PMID:19244140
- STAR2: located in, IDA PMID:19244140

(2E,6E)-farnesyl diphosphate synthase activity (molecular function, GO:0004337)
- SPS2: enables, IDA PMID:20421194

(3S)-3-hydroxyacyl-CoA dehydrogenase (NAD+) activity (molecular function, GO:0003857)
- MFP: enables, EXP PMID:11706039

(E)-caffeate-CoA ligase activity (molecular function, GO:0106286)
- 4CL3: enables, EXP PMID:21807887; enables, EXP PMID:23246835
- 4CL5: enables, EXP PMID:23246835; enables, EXP PMID:21807887
- 4CL1: enables, EXP PMID:21807887; enables, EXP PMID:23246835
- 4CL2: enables, EXP PMID:23246835; enables, EXP PMID:21807887
- 4CL4: enables, EXP PMID:21807887; enables, EXP PMID:23246835

(S)-2-hydroxy-acid oxidase activity (molecular function, GO:0003973)
- GLO5: enables, ISS
- GLO3: enables, ISS
- GLO4: enables, ISS
- GLO1: enables, IDA PMID:16595582
- GLO2: enables, ISS

1,4-alpha-glucan branching enzyme activity (molecular function, GO:0003844)
- SBE1: enables, ISS PMID:8455548; enables, ISS

1-aminocyclopropane-1-carboxylate synthase activity (molecular function, GO:0016847)
- ACS5 (1-aminocyclopropane-1-carboxylate synthase 5): enables, ISS
- ACS3 (1-aminocyclopropane-1-carboxylate synthase 3): enables, ISS
- ACS1: enables, ISS
- ACS4 (1-aminocyclopropane-1-carboxylate synthase 4): enables, ISS
- ACS2: enables, ISS
- ACS6 (1-aminocyclopropane-1-carboxylate synthase 6): enables, ISS

1-deoxy-D-xylulose-5-phosphate reductoisomerase activity (molecular function, GO:0030604)
- DXR (1-deoxy-D-xylulose 5-phosphate reductoisomerase, chloroplastic): enables, ISS

1-phosphatidylinositol 4-kinase activity (molecular function, GO:0004430)
- PI4KG4: enables, ISS

12-oxophytodienoate reductase activity (molecular function, GO:0016629)
- OPR7: enables, IDA PMID:17938955
- OPR1: enables, IDA PMID:12569412; enables, IDA PMID:17938955

15-cis-phytoene synthase activity (molecular function, GO:0046905)
- PSY1: enables, IDA PMID:15793573
- PSY3: enables, IDA PMID:18326788
- PSY2: enables, IDA PMID:15247400

2-hydroxyacyl-CoA lyase activity (molecular function, GO:0106359)
- LOC_Os01g32080 (2-hydroxyacyl-CoA lyase): enables, ISS

2-hydroxyflavanone C-glucosyltransferase activity (molecular function, GO:0120514)
- CGT (UDP-glycosyltransferase CGT): enables, ISS

2-oxoglutarate-dependent dioxygenase activity (molecular function, GO:0016706)
- GA20OX3: enables, IDA PMID:22992000
- 2ODD33: enables, IDA PMID:38619227

3''-deamino-3''-oxonicotianamine reductase activity (molecular function, GO:0033707)
- DMAS1: enables, IDA PMID:16926158

3'(2'),5'-bisphosphate nucleotidase activity (molecular function, GO:0008441)
- LOC_Os12g08280 (3'(2'),5'-bisphosphate nucleotidase): enables, ISS

3'-5' DNA helicase activity (molecular function, GO:0043138)
- MER3: enables, ISS
- MCM9 (DNA helicase MCM9): enables, ISS
- MCM8 (Probable DNA helicase MCM8): enables, ISS

3-hydroxyacyl-CoA dehydratase activity (molecular function, GO:0018812)
- MFP: enables, IDA PMID:11706039

3-hydroxybutyryl-CoA epimerase activity (molecular function, GO:0008692)
- MFP: enables, EXP PMID:11706039; enables, ISS; enables, ISS PMID:8051146

3alpha-hydroxy-ent-sandaracopimardiene 7-beta-monooxygenase activity (molecular function, GO:0102598)
- CYP76M8: enables, EXP PMID:23795884

3alpha-hydroxy-ent-sandaracopimardiene 9-beta-monooxygenase activity (molecular function, GO:0102597)
- CYP76M6: enables, IDA PMID:23795884; enables, IDA PMID:22215681
- CYP76M5: enables, IDA PMID:22215681

4 iron, 4 sulfur cluster binding (molecular function, GO:0051539)
- LOC_Os09g07570 (Ferredoxin-thioredoxin reductase catalytic chain, chloroplastic): enables, ISS

4-coumarate-CoA ligase activity (molecular function, GO:0016207)
- 4CLL1 (4-coumarate--CoA ligase-like 1): enables, ISS
- 4CLL3 (4-coumarate--CoA ligase-like 3): enables, ISS
- 4CL3: enables, IDA PMID:21807887; enables, EXP PMID:23246835
- 4CLL5 (4-coumarate--CoA ligase-like 5): enables, ISS
- 4CL5: enables, IDA PMID:21807887; enables, EXP PMID:23246835
- 4CLL2 (4-coumarate--CoA ligase-like 2): enables, ISS
- 4CLL4 (4-coumarate--CoA ligase-like 4): enables, ISS
- 4CLL6 (4-coumarate--CoA ligase-like 6): enables, ISS
- 4CL1: enables, IDA PMID:21807887; enables, EXP PMID:23246835
- 4CL2: enables, IDA PMID:21807887; enables, EXP PMID:23246835
- 4CLL9 (4-coumarate--CoA ligase-like 9): enables, ISS
- 4CLL7 (4-coumarate--CoA ligase-like 7): enables, ISS
- 4CL4: enables, IDA PMID:21807887; enables, EXP PMID:23246835
- 4CLL8 (Putative 4-coumarate--CoA ligase-like 8): enables, ISS

4-hydroxy-3-methylbut-2-enyl diphosphate reductase activity (molecular function, GO:0051745)
- ISPH (4-hydroxy-3-methylbut-2-enyl diphosphate reductase, chloroplastic): enables, ISS

5'-deoxyribose-5-phosphate lyase activity (molecular function, GO:0051575)
- POLL: enables, IDA PMID:15206945

5-hydroxy-L-tryptophan decarboxylase activity (molecular function, GO:0036467)
- TDC1: enables, EXP PMID:32595985

9beta-pimara-7,15-diene oxidase activity (molecular function, GO:0036209)
- CYP99A3: enables, IDA PMID:21175892

A2-type glycerophospholipase activity (molecular function, GO:0004623)
- PLA2-III (Phospholipase A2 homolog 3): enables, IDA PMID:10608658

ABC-type cadmium transporter activity (molecular function, GO:0015434)
- ABCG43: enables, IMP PMID:35640876

ADP binding (molecular function, GO:0043531)
- WAXY (Granule-bound starch synthase 1, chloroplastic/amyloplastic): enables, IDA PMID:22878205
- KIN7D: enables, IDA PMID:20849820

AMP binding (molecular function, GO:0016208)
- GH3.8: enables, IDA PMID:33272567

AMP kinase activity (molecular function, GO:0004017)
- LOC_Os08g19140 (Probable adenylate kinase 5, chloroplastic): enables, ISS
- LOC_Os03g03820 (Probable adenylate kinase 1, chloroplastic): enables, ISS
- LOC_Os08g01770 (Probable adenylate kinase 2, chloroplastic): enables, ISS
- LOC_Os04g57540 (Probable adenylate kinase 6, chloroplastic): enables, ISS
- LOC_Os08g02540 (Probable adenylate kinase 7, mitochondrial): enables, ISS
- ADK-A: enables, ISS; enables, ISS PMID:1302636
- ADK-B: enables, ISS; enables, ISS PMID:1302636

ATP binding (molecular function, GO:0005524)
- KIN7F: enables, IDA PMID:21278385
- ATPB: enables, ISS PMID:1387558
- YCHF1: enables, IDA PMID:26912459

ATP hydrolysis activity (molecular function, GO:0016887)
- KIN7F: enables, IDA PMID:21278385
- MER3: enables, ISS
- KIN14Q: enables, IDA PMID:21047815
- RH10: enables, ISS
- ACT1 (Actin-1): enables, ISS
- ACT2 (Actin-2): enables, ISS
- RAD54 (DNA repair and recombination protein RAD54): enables, ISS
- YCHF1: enables, IDA PMID:20876569
- MCM9: enables, ISS
- MCM8: enables, ISS
- SUV3: enables, IDA PMID:23808500
- ACT7 (Actin-7): enables, ISS
- LOC_Os04g38630: enables, ISS
- ACT3 (Actin-3): enables, ISS
- KIN7D: enables, IDA PMID:16672264; enables, IDA PMID:16751590

ATP-dependent diacylglycerol kinase activity (molecular function, GO:0004143)
- DGK1 (Diacylglycerol kinase 1): enables, EXP PMID:30887532

ATP:ADP antiporter activity (molecular function, GO:0005471)
- LOC_Os02g48720: enables, ISS

D-cysteine desulfhydrase activity (molecular function, GO:0019148)
- DCD1: enables, IDA PMID:37499960

D-ribulose-phosphate 3-epimerase activity (molecular function, GO:0004750)
- LOC_Os09g32810 (Ribulose-phosphate 3-epimerase, cytoplasmic isoform): enables, ISS
- RPE (Ribulose-phosphate 3-epimerase, chloroplastic): enables, ISS

D-serine ammonia-lyase activity (molecular function, GO:0008721)
- SERR: enables, IDA PMID:20564571; enables, EXP PMID:19249065

DNA (cytosine-5-)-methyltransferase activity, acting on CpG substrates (molecular function, GO:0051718)
- CMT3: NOT enables, IDA PMID:26243209

DNA (cytosine-5-)-methyltransferase activity, acting on CpNpG substrates (molecular function, GO:0051720)
- CMT3: enables, IDA PMID:26243209

DNA binding (molecular function, GO:0003677)
- DREB2B: enables, IDA PMID:20049613
- MADS1: enables, TAS PMID:19820190
- TGA2.1: enables, IDA PMID:16045470
- TDR: enables, IMP PMID:17138695
- OSH1: enables, IMP PMID:8104574
- MADS6: enables, TAS PMID:19820190
- SPIN1: enables, IDA PMID:18586868
- LOC_Os04g58000 (B3 domain-containing protein Os04g0676600): enables, IDA PMID:18025467

DNA demethylase activity (molecular function, GO:0035514)
- ROS1A: enables, IDA PMID:30275307

DNA helicase activity (molecular function, GO:0003678)
- SUV3: enables, IDA PMID:23808500
- LOC_Os04g38630: enables, ISS

DNA ligase (ATP) activity (molecular function, GO:0003910)
- LIG4: enables, ISS

DNA nuclease activity (molecular function, GO:0004536)
- RRP46 (Exosome complex exonuclease RRP46 homolog): enables, IDA PMID:20660080

DNA polymerase activity (molecular function, GO:0034061)
- POLL: enables, EXP PMID:15206945

DNA-binding transcription activator activity (molecular function, GO:0001216)
- PCF2: enables, IDA PMID:12000681; enables, IDA PMID:9338963
- SPL14: enables, IDA PMID:24170127

DNA-binding transcription factor activity (molecular function, GO:0003700)
- EIL2: enables, IDA PMID:25995326
- WRKY45-1: enables, IDA PMID:17601827
- Os01g0797600: enables, IDA PMID:21854687; enables, IMP PMID:26307379
- MADS47: enables, ISS PMID:16827922
- ABI5: enables, IDA PMID:17604002; enables, IDA PMID:18236009
- LFL1: enables, IDA PMID:17913295
- RLI1: enables, IDA PMID:33316467
- OSH1: enables, IDA PMID:29915329; enables, IMP PMID:8104574; enables, ISS PMID:8104574
- AP2-5: enables, IDA PMID:22408071
- BZR1: enables, IDA PMID:19220793
- TRAB1: enables, IDA PMID:10611387
- AID1: enables, ISS PMID:15247409
- EIL1A: enables, IDA PMID:25995326
- IRO2: enables, IDA PMID:16887895
- BC1: enables, IDA PMID:27879391
- MYBS3: enables, IDA PMID:12172034
- MYBS1: enables, IDA PMID:12172034
- WOX11: enables, IDA PMID:26307379
- BZIP23: enables, IDA PMID:27424498
- EIL1B: enables, IDA PMID:19798512
- HD1: enables, ISS PMID:11148291
- IDEF1: enables, IDA PMID:18025467
- BHLH3: enables, IDA PMID:22437844
- SHI1: enables, IDA PMID:30914468
- BHLH6: enables, IDA PMID:22456953; enables, IDA PMID:33128314
- MYBS2: enables, IDA PMID:12172034

DNA-binding transcription repressor activity (molecular function, GO:0001217)
- HAZ1: enables, IDA (has input UniProtKB:Q852L0) PMID:21951842

DNA-directed DNA polymerase activity (molecular function, GO:0003887)
- LOC_Os01g64820: enables, IDA PMID:9491803; enables, ISS PMID:9491803
- POLL: enables, IDA PMID:15206945
- LOC_Os08g07840: enables, IDA PMID:11917019

DNA-directed RNA polymerase activity (molecular function, GO:0003899)
- SIG5: enables, IDA PMID:17148693
- LOC_Os01g64820: enables, IDA PMID:9491803

FAD binding (molecular function, GO:0071949)
- PDS: enables, ISS
- NIA1 (Nitrate reductase [NADH] 1): enables, ISS
- PHR: enables, IDA PMID:22170053

FMN binding (molecular function, GO:0010181)
- HAL3: enables, IDA PMID:19543273

GTP binding (molecular function, GO:0005525)
- RAB5A: enables, IDA PMID:21105928
- YCHF1: enables, IDA PMID:20876569
- RAA1: enables, IDA PMID:16173467
- RAC1 (Rac-like GTP-binding protein 1): enables, IDA PMID:25128531

GTP diphosphokinase activity (molecular function, GO:0008728)
- CRSH2 (GTP diphosphokinase CRSH2, chloroplastic): enables, IDA PMID:17938177
- CRSH3 (GTP diphosphokinase CRSH3, chloroplastic): enables, IDA PMID:17938177
- CRSH1: enables, IDA PMID:17938177

GTPase activator activity (molecular function, GO:0005096)
- GAP1: enables, IDA PMID:19086295

GTPase activity (molecular function, GO:0003924)
- TUBA1 (Tubulin alpha-1 chain): enables, ISS
- YCHF1: enables, IDA PMID:20876569; enables, IDA PMID:19086295
- LOC_Os01g59790 (ADP-ribosylation factor 1): enables, ISS
- TUBA (Tubulin alpha-2 chain): enables, ISS

GTPase binding (molecular function, GO:0051020)
- COLD1: enables, IPI with UniProtKB:Q0DJ33 PMID:25728666

Hsp90 protein binding (molecular function, GO:0051879)
- RAR1: enables, IDA PMID:18156216

IgE binding (molecular function, GO:0019863)
- WAXY: enables, IDA PMID:24016103
- LOC_Os07g11650 (17kDa alpha-amylase/trypsin inhibitor 2): enables, IDA PMID:23763241
- Os07g0216600 (17kDa alpha-amylase/trypsin inhibitor 1): enables, IDA PMID:23763241
- RA16 (Alpha-amylase/trypsin inhibitor RA16): enables, IDA PMID:23763241
- RAG1 (Seed allergenic protein RAG1): enables, IDA PMID:10664838
- GLYI-11: enables, IDA PMID:23763241
- RA5 (Seed allergenic protein RA5): enables, IDA PMID:24016103
- RAG2 (Seed allergenic protein RAG2): enables, IDA PMID:21300107
- LOC_Os05g41970 (19 kDa globulin): enables, IDA PMID:24016103
- LOC_Os03g57960 (Cupincin): enables, IDA PMID:23763241
- LOC_Os03g46100 (63 kDa globulin-like protein): enables, IDA PMID:23763241

L-ascorbate peroxidase activity (molecular function, GO:0016688)
- APX1 (L-ascorbate peroxidase 1, cytosolic): enables, EXP PMID:15685422
- APX2 (L-ascorbate peroxidase 2, cytosolic): enables, EXP PMID:15685422

L-aspartate:2-oxoglutarate transaminase activity (molecular function, GO:0004069)
- LOC_Os01g55540: enables, ISS; enables, ISS PMID:9039500

L-methionine (S)-S-oxide reductase activity (molecular function, GO:0033744)
- MSRA4: enables, EXP PMID:19415325

L-serine ammonia-lyase activity (molecular function, GO:0003941)
- SERR: enables, IDA PMID:20564571; enables, EXP PMID:19249065

L-tryptophan decarboxylase activity (molecular function, GO:0036469)
- TDC1: enables, IDA PMID:32595985; enables, IDA PMID:17763868
- TDC2: enables, IDA PMID:17763868

N(1)-acetylpolyamine oxidase activity (molecular function, GO:0052903)
- PAO3: enables, IDA PMID:21796433
- PAO7: enables, IDA PMID:24634478
- PAO1: enables, IDA PMID:24105034

N-(long-chain-acyl)ethanolamine deacylase activity (molecular function, GO:0047412)
- FAAH: enables, IDA PMID:16624618

NAD+ poly-ADP-ribosyltransferase activity (molecular function, GO:0003950)
- PARP1 (Poly [ADP-ribose] polymerase 1): enables, ISS
- PARP2-A (Poly [ADP-ribose] polymerase 2-A): enables, ISS
- PARP2-B (Poly [ADP-ribose] polymerase 2-B): enables, ISS

NAD+-protein-aspartate ADP-ribosyltransferase activity (molecular function, GO:0140806)
- PARP1: enables, ISS
- PARP3 (Protein ADP-ribosyltransferase PARP3): enables, ISS
- PARP2-A: enables, ISS
- PARP2-B: enables, ISS

NAD+-protein-glutamate ADP-ribosyltransferase activity (molecular function, GO:0140807)
- PARP1: enables, ISS
- PARP3: enables, ISS
- PARP2-A: enables, ISS
- PARP2-B: enables, ISS

NAD-dependent protein lysine deacetylase activity (molecular function, GO:0034979)
- SRT1: enables, EXP PMID:17468215

NADPH binding (molecular function, GO:0070402)
- LOC_Os05g49800 (Ketol-acid reductoisomerase, chloroplastic): enables, IDA PMID:19362563

NADPH-hemoprotein reductase activity (molecular function, GO:0003958)
- CPR3: enables, IDA PMID:23053415
- CPR2: enables, IDA PMID:23053415
- CPR1: enables, IDA PMID:23053415

P-type cadmium transporter activity (molecular function, GO:0008551)
- HMA3: enables, EXP PMID:20823253
- HMA2: enables, EXP PMID:22123790

P-type monovalent copper transporter activity (molecular function, GO:0140581)
- HMA5: enables, EXP PMID:24064929
- HMA4: enables, EXP PMID:27387148

P-type zinc transporter activity (molecular function, GO:0016463)
- HMA2: enables, EXP PMID:22123790

RNA binding (molecular function, GO:0003723)
- eIF4E: enables, ISS
- SPIN1: enables, IDA PMID:18586868

RNA helicase activity (molecular function, GO:0003724)
- LOC_Os03g01830: enables, IDA PMID:18441339
- SUV3: enables, IDA PMID:23808500
- LOC_Os04g38630: enables, ISS

RNA nuclease activity (molecular function, GO:0004540)
- RRP46: enables, IDA PMID:20660080

RNA polymerase I core promoter sequence-specific DNA binding (molecular function, GO:0001164)
- Os05g0352700: enables, ISS

S-(hydroxymethyl)glutathione dehydrogenase (NAD+) activity (molecular function, GO:0106322)
- LOC_Os02g57040: enables, ISS

S-(hydroxymethyl)glutathione dehydrogenase (NADP+) activity (molecular function, GO:0106321)
- LOC_Os02g57040: enables, ISS

S-adenosylmethionine-dependent methyltransferase activity (molecular function, GO:0008757)
- ROMT-15: enables, IDA PMID:17943312
- ROMT-17: enables, IDA PMID:17943312

S-linalool synthase activity (molecular function, GO:0034007)
- LIS: enables, IDA PMID:23889289; enables, ISS

S-methyl-5-thioribose kinase activity (molecular function, GO:0046522)
- MTK1 (Methylthioribose kinase 1): enables, IDA PMID:15557090

SUMO ligase activity (molecular function, GO:0061665)
- SIZ1: enables, IDA PMID:20561251
- SIZ2: enables, IDA PMID:20561251

Tat protein binding (molecular function, GO:0030957)
- SPO11-4: enables, IPI with UniProtKB:Q6H442 PMID:21637817

UDP-arabinopyranose mutase activity (molecular function, GO:0052691)
- UAM3: enables, EXP PMID:20149347; enables, EXP PMID:17182701; enables, EXP PMID:20057139
- UAM1: enables, EXP PMID:20149347; enables, EXP PMID:20057139; enables, EXP PMID:17182701

UDP-glucose transmembrane transporter activity (molecular function, GO:0005460)
- STAR1: contributes to, IDA PMID:19244140
- STAR2: contributes to, IDA PMID:19244140

UDP-glucosyltransferase activity (molecular function, GO:0035251)
- CGT: enables, ISS PMID:19411659

UDP-glycosyltransferase activity (molecular function, GO:0008194)
- UGT88C3: enables, IDA PMID:38475543
- UGT79: enables, IDA PMID:26197338; enables, IDA PMID:27715009

UDP-xylosyltransferase activity (molecular function, GO:0035252)
- RCN11: enables, IDA PMID:26025522
- XAX1: enables, IDA PMID:23027943
- XYXT1: enables, IDA PMID:29325159
